# HLA-G

Organism: Homo sapiens
Source: miEAA, miRTarBase mature

microRNAs (5):
hsa-miR-148a-3p, hsa-miR-148b-3p, hsa-miR-152-3p, hsa-miR-152-5p, hsa-miR-628-5p
